Relations of Homo sapiens FAF1 in MSigDB transcription factor motif sets, through Pathway Commons

FAF1 has its expression controlled by E2F1; EGR1; EGR4; GTF3A; MEIS1; MYC; NFE2L1; PITX2; RFX1; SP1; SP3; TCF3; YY1; ZBTB14; ZEB1.